Organism: Homo sapiens
Source: Enrichr library Orphanet Augmented 2021
Set type: genes associated with a disease
Resource: http://www.orphadata.org/

Genes (101):
SF3A3, LRR1, SNRNP40, WRAP53, TARBP2, NOP2, WDR4, YJU2, PRPF4, RAE1, SNRPB, KTI12, DUSP12, POLR1H, ZC3HC1, MRPL11, MTFR2, HAUS8, MRPL9, RNASEH2A, BYSL, YDJC, SNRPA1, ZNF408, NUDT1,
DDX56, SURF2, UQCC4, RNF113A, USP39, GRWD1, EXOSC9, POLR1C, MTFP1, MAGOH, TOE1, DCPS, APEX2, CSTF2, FEN1, MRM3, NXT1, PHF5A, THOC6, SNRPA, NUP85, SAAL1, LYAR, BRMS1, SUV39H1,
SRSF7, BOLA2B, SLC25A19, KARS1, CLP1, BCL2L12, RFC2, DUS3L, MCM5, PPIH, YARS2, NIP7, ASF1B, POLE3, METTL1, FASTKD4, DPH2, CHAC2, NOP16, CDC123, BORA, RPUSD2, RCC1, UBIAD1, EIF3D,
KIF22, BNIP1, RRP9, ABT1, RCE1, DBF4, CDCA4, POLA2, NR2C2AP, C19orf48P, WDR46, MRM2, WDR53, GPATCH3, MED27, TWNK, EXOSC5, CCDC137, ILF2, DDX39A, SNRPC, PINX1, GEMIN7, DDX28, RPF1,
YRDC

Gene set: Pontocerebellar hypoplasia type 7 ORPHA:284339
